# Nfkb1 (nuclear factor of kappa light polypeptide gene enhancer in B cells 1, p105)

Organism: Mus musculus
Source: TransmiR v3, ChIP-seq

Level 1: binding at a predicted promoter (87):
- mmu-mir-1191b
- mmu-mir-139
- mmu-mir-7051
- mmu-mir-7044
- mmu-mir-350
- mmu-mir-7666
- mmu-mir-3100
- mmu-mir-8115
- mmu-mir-7085
- mmu-mir-3086
- mmu-mir-195a
- mmu-mir-7687
- mmu-mir-6974
- mmu-mir-762
- mmu-mir-497a
- mmu-mir-1902
- mmu-mir-7087
- mmu-mir-8102
- mmu-mir-3083b
- mmu-mir-688
- mmu-mir-12187
- mmu-mir-26b
- mmu-mir-1948
- mmu-mir-6972
- mmu-mir-6927
- mmu-mir-1934
- mmu-mir-6947
- mmu-mir-706
- mmu-mir-151
- mmu-mir-6390
- mmu-mir-12193
- mmu-mir-6236
- mmu-mir-142b
- mmu-mir-455
- mmu-mir-7059
- mmu-mir-6987
- mmu-mir-7671
- mmu-mir-1932
- mmu-mir-3473g
- mmu-mir-27a
- mmu-mir-7023
- mmu-mir-7651
- mmu-mir-142a
- mmu-mir-23a
- mmu-mir-8098
- mmu-mir-199a-2
- mmu-mir-6546
- mmu-mir-330
- mmu-mir-6953
- mmu-mir-6896
- mmu-mir-5615-1
- mmu-mir-29b-2
- mmu-mir-6963
- mmu-mir-7054
- mmu-mir-12201
- mmu-mir-1955
- mmu-mir-7659
- mmu-mir-7057
- mmu-mir-7011
- mmu-mir-7021
- mmu-mir-7030
- mmu-mir-1942
- mmu-mir-12180
- mmu-mir-698
- mmu-mir-214
- mmu-mir-101c
- mmu-mir-3092
- mmu-mir-6930
- mmu-mir-1962
- mmu-mir-5623
- mmu-mir-7012
- mmu-mir-29c
- mmu-mir-6541
- mmu-mir-5119
- mmu-mir-7086
- mmu-mir-7081
- mmu-mir-6977
- mmu-mir-6957
- mmu-mir-24-2
- mmu-mir-6374
- mmu-mir-6999
- mmu-mir-5619
- mmu-mir-6994
- mmu-mir-505
- mmu-mir-6951
- mmu-mir-6991
- mmu-mir-12206

Level 2: binding at a promoter supported by high-throughput data (39):
- mmu-mir-101b
- mmu-mir-146a
- mmu-mir-155
- mmu-mir-15a
- mmu-mir-16-1
- mmu-mir-191
- mmu-mir-1931
- mmu-mir-1938
- mmu-mir-1943
- mmu-mir-1964
- mmu-mir-21a
- mmu-mir-3057
- mmu-mir-3108
- mmu-mir-33
- mmu-mir-425
- mmu-mir-5106
- mmu-mir-5107
- mmu-mir-6537
- mmu-mir-687
- mmu-mir-6916
- mmu-mir-6921
- mmu-mir-6922
- mmu-mir-6978
- mmu-mir-6983
- mmu-mir-6989
- mmu-mir-7009
- mmu-mir-7017
- mmu-mir-7019
- mmu-mir-7045
- mmu-mir-7048
- mmu-mir-7061
- mmu-mir-7075
- mmu-mir-7077
- mmu-mir-7078
- mmu-mir-7115
- mmu-mir-7655
- mmu-mir-7a-1
- mmu-mir-8095
- mmu-mir-8107
